Primary Hyperoxaluria Type I
Rattus norvegicus, SMPDB, Enrichment Map gene sets

Identifier: SMP0000352
Note: members projected from human orthologs

Genes (5):
Aars2 Agxt Gpt Mpc1 Pc
